Organism: Rattus norvegicus
Source: Gene Ontology annotations
Aspect: molecular function
Evidence codes: IEA electronic annotation; ISO sequence orthology; ISS sequence or structural similarity

Genes annotated directly (1):
- Slc7a9 (solute carrier family 7 member 9): enables, ISS; IEA; ISO

GO term: broad specificity neutral L-amino acid:basic L-amino acid antiporter activity
Enables the transfer of a solute or solutes from one side of a membrane to the other according to the reaction: basic L-amino acid(in) + neutral L-amino acid(out) = basic L-amino acid(in) + neutral L-amino acid(out).
Identifier: GO:0180009
Synonyms: neutral L-amino acid:cationic L-amino acid antiporter activity; neutral L-amino acid:dibasic L-amino acid antiporter activity; neutral L-amino acid:positively-charged polar L-amino acid antiporter activity
Parent terms: is a basic amino acid transmembrane transporter activity; is a neutral L-amino acid transmembrane transporter activity; is a antiporter activity
